Organism: Homo sapiens
Source: CellMarker 2.0
Tissue: Brain
Condition: normal

Marker genes (11):
- CCL5 (C-C motif chemokine ligand 5): review (PMID 32832667)
- CD160 (CD160 molecule): experiment (PMID 31332390)
- CD3: experiment (PMID 31368890)
- CD3D (CD3 delta subunit of T-cell receptor complex): experiment (PMID 34880454)
- CD3E (CD3 epsilon subunit of T-cell receptor complex): experiment (PMID 34880454)
- CD3G (CD3 gamma subunit of T-cell receptor complex): experiment (PMID 34880454)
- CD8A (CD8 subunit alpha): reported as CD8; experiment (PMID 34759929, 34880454); review (PMID 32832666)
- CD8B (CD8 subunit beta): experiment (PMID 34880454)
- CD8α: experiment (PMID 31368890)
- MYC-1: experiment (PMID 34759929)
- PTPRC (protein tyrosine phosphatase receptor type C): reported as CD45; experiment (PMID 31368890)

Cell type: CD8+ T cell, Brain
Cell Ontology: CL:0000625
Papers: A case report of clonal EBV-like memory CD4 + T cell activation in fatal checkpoint inhibitor-induced encephalitis. Nature medicine 2019 (PMID 31332390) | Multiplexed imaging of immune cells in staged multiple sclerosis lesions by mass cytometry. eLife 2019 (PMID 31368890) | Deep learning-based cell composition analysis from tissue expression profiles. Science advances 2020 (PMID 32832666) | Deep learning-based cell composition analysis from tissue expression profiles. Science advances 2020 (PMID 32832667) | The Single-Cell Transcriptomic Analysis of Prefrontal Pyramidal Cells and Interneurons Reveals the Neuronal Expression of Genes Encoding Antimicrobial Peptides and Immune Proteins. Frontiers in immunology 2021 (PMID 34759929) | Single-cell RNA sequencing reveals B cell-related molecular biomarkers for Alzheimer's disease. Experimental & molecular medicine 2021 (PMID 34880454)
